Relations of Homo sapiens GFI1B in MSigDB transcription factor motif sets, through Pathway Commons

GFI1B has its expression controlled by FOXD3; FOXO1; FOXO3; FOXO4; GATA1; POU2F1.